Organism: Homo sapiens
Source: Enrichr library Rummagene signatures
Set type: gene sets mined from supplementary tables of open-access papers
Resource: https://rummagene.com/

Labelled up (173):
ABCC6, KLHL8, LAMP3, ATP8B3, ZNF385A, ZBTB47, CD109, CEP170, PCNX2, IRAK3, ABCA1, MESP1, PGPEP1, HBEGF, SH3BP2, CLN8, PSD3, MANBAL, CLCN5, SRCAP, DOCK5, ATRN, CCDC88A, IL1RAP, REV3L,
PEX11A, CYFIP1, AVL9, EFNA4, SRRM3, ADGRA2, LATS2, GBGT1, MLEC, KANK2, ZBTB40, PDK4, TMEM106A, SLC4A1, BPNT2, KLB, CALCRL, TGM2, EXTL3, ADGRV1, SLC44A1, RTN2, SLC38A10, LCOR, PDLIM5,
DHRS9, NECTIN2, GLTP, ARHGAP19, SIRPA, KCNK6, OCRL, SCN5A, ATP6AP1, IGF2BP2, MPO, CES2, TCF23, CLPTM1, DRD2, COL9A1, NIBAN2, TNFRSF10D, CD9, ZKSCAN5, NRP1, RBBP5, CDC42EP4, ZNF646, UBE2Z,
NEDD4L, LRRC55, ZFTRAF1, TNFRSF10C, PLA2G15, PEDS1-UBE2V1, UCK1, CIRBP, ITIH1, CLEC12B, RAP2B, GPNMB, GBE1, PNKD, SPINT1, BCKDK, CMTM4, CLMN, DUSP18, FZD3, WIPF2, ITSN1, ANO6, HPSE, ASPHD1,
TCFL5, AHRR, LPO, HIP1, PATE1, LASP1, CFAP58, MTMR11, BAALC, TMED9, F11R, HIC2, KCTD11, DNAL1, ASGR1, PAPSS1, SMC1A, SRGAP2, LRRC27, DNASE1L1, IFNAR1, PAPOLA, NPTX1, MDM2, METTL6,
MS4A14, NFYA, NFASC, MYOF, P2RX4, FCHO2, EIF4G3, ITGAV, DOT1L, PEDS1, SCAMP4, ADAM8, SEMA3C, PDIA3, PLOD1, RAP1GAP2, CHD2, SNX30, MTHFR, APH1B, FGD4, MOB3B, LCORL, RASGRP4, GLIPR2,
NCF2, ACVR1, PLXNB2, CDKN1A, MFAP5, CYP1A1, MYO5A, SRD5A1, MAML3, UBXN2B, RSPH9, TRIM39, ZBTB34, GATA4, SNX27, TANC2, TNFRSF10B, ABHD11, ATP6V0A1, SMUG1, DENND11, TNFRSF10A, DNMBP

Set: PMC4182888-12864 2014 6490 MOESM16 ESM.xlsx-up-mRNA-Unnamed 6
Study: PMC4182888
